# chemical resistant

Organism: Drosophila melanogaster
Source: FlyBase phenotype annotations (phenotypic class, or the anatomical structure affected)
Aspect: phenotypic class

Phenotype that is a decreased sensitivity (compared to wild-type) to the toxic effects of some specified chemical. The phrase 'toxic effects' here refers to reversible effects such as inebriation and sedation as well as sustained damage, developmental defects and death.

Genes whose perturbation gives this phenotype (143):
- DJ913: DJ913<DJ913> PMID:19481596
- Sh (Shaker): Sh<5> (dominant)
- Eth-AR315 (Eth-AR315): Eth-AR315<315> (dominant) PMID:10049161
- para (paralytic): para<DN43> (recessive) PMID:9435785; para<ts2> (larval stage) PMID:17074045; para<ST42> (larval stage) PMID:17074045; 14 more
- Creld (Cysteine rich with EGF like domains): Creld<Δ51> (adult stage) PMID:35867795
- hig (hikaru genki): hig<dd37> PMID:25319684
- ort (ora transientless): ort<1> PMID:12745634
- bves (bves): bves<f01175> PMID:19951294
- mbf1 (multiprotein bridging factor 1): mbf1<+t4574> PMID:15306851
- Omar (Omar): Omar<82> (dominant) PMID:11166065
- barfly: barfly<F48> PMID:10968649
- na (narrow abdomen): na<har85> (recessive) PMID:8618174; na<P890> (recessive) PMID:9335606; na<har38> PMID:11166065; 4 more
- Eth-AR209 (Eth-AR209): Eth-AR209<209> (dominant) PMID:10049161
- mus81 (mus81): mus81<Nhe> PMID:28369583
- Cyp6a2 (Cytochrome P450 6a2): Cyp6a2<91R> PMID:24038867; Cyp6a2<91R>; Cyp6a2<Wisconsin-WD> PMID:24038867
- NaCP60E (Na channel protein 60E): NaCP60E<DDT>
- mle (maleless): mle<nap-ts1>
- puc (puckered): puc<B48> (dominant) PMID:24268699; puc<A251.1F3> (dominant) PMID:14602080; puc<E69> (dominant) PMID:14602080
- Pur-r (Purine-resistant): Pur-r<1>
- hppy (happyhour): hppy<17-51> PMID:21658589; hppy<KG05537> PMID:19464045; hppy<17-51> PMID:19464045
- har56: har56<1> (dominant) PMID:8618174
- Rst(2)DDT-WIS1lab (Resistant to DDT on II Wisconsin 1 lab): Rst(2)DDT-WIS1lab<WIS1lab> PMID:12826097
- mth (methuselah): mth<1> (recessive) PMID:9794765; mth<1> PMID:24819147
- Sin3A (Sin3A): Sin3A<08269> PMID:23623990
- Chr1 (Chloroform resistant 1): Chr1<1> (dominant) PMID:6803093
- slo (slowpoke): slo<hs.B52H> PMID:15569939
- DCP2 (Decapping protein 2): DCP2<c02419> (adult stage, recessive) PMID:23300696
- Rst(2)amd (alpha methyl dopa-resistant on 2): Rst(2)amd<1>
- MTF-1 (Metal response element-binding Transcription Factor-1): MTF-1<Tub.PY> PMID:18775584
- nAChRalpha1 (nicotinic Acetylcholine Receptor alpha1): nAChRα1<EMS1> PMID:18405830
- ics (icarus): ics<BG02577> (adult stage, recessive) PMID:26170296; ics<G4> (adult stage, recessive) PMID:26170296; ics<x5> (adult stage) PMID:26170296
- nAChRalpha7 (nicotinic Acetylcholine Receptor alpha7): nAChRα7<ΔD6> (larval stage) PMID:33548485; nAChRα7<KO.dsRed+> PMID:35575460
- Rab27 (Rab27): Rab27<Gal4-KO> (adult stage) PMID:32627932
- unc-13 (unc-13): unc-13<P84200> (adult stage) PMID:29911175
- sun (stunted): sun<EM67> (dominant) PMID:15133470
- AGAR-21 (Autosomal general anesthetic resistant 21): AGAR-21<1> (dominant) PMID:11166065
- Atat (alpha-tubulin acetylase): Atat<NP6536> PMID:19951294; Atat<KG05974> PMID:19951294
- Polr2A (RNA polymerase II subunit A): Polr2A<27>; Polr2A<2>; Polr2A<19>; 9 more
- Bx (Beadex): Bx<1> PMID:15550987; Bx<1> PMID:21599714; Bx<J> PMID:15550987; 2 more
- CG17734 (uncharacterized protein): CG17734<KG06609> PMID:19951294
- stmA (stambha A): stmA<1>; stmA<2>; stmA<p2>; 2 more
- nonC (no-on-and-no-off transient C): nonC<rst2> PMID:16640728; nonC<rst2> (recessive) PMID:10902349; nonC<rst1> (recessive) PMID:10902349
- Rst(3)ns (Resistant to nicotine): Rst(3)ns<1>
- mali (mali): mali<27> (dominant)
- rar1 (radiation-resistant on 1): rar1<1>
- Eth-AR217 (Eth-AR217): Eth-AR217<217> (dominant) PMID:10049161
- Itpr (Inositol 1,4,5,-trisphosphate receptor): Itpr<90B.0> (dominant) PMID:12398933
- lok (loki): lok<p6> PMID:12679037
- Eth-AR308 (Eth-AR308): Eth-AR308<308> (dominant) PMID:10049161
- Zip42C.1 (Zinc/iron regulated transporter-related protein 42C.1): Zip42C.1<RNAi.UAS> (adult stage) PMID:22570624
- apt (apontic): apt<13-66> PMID:23447613; apt<GS11714> PMID:23447613; apt<tdf-PΔ4> (dominant) PMID:23447613; 1 more
- vg (vestigial): vg<np> (dominant) PMID:8232210; vg<21-7> (dominant) PMID:8232210; vg<1> (dominant) PMID:8232210; 4 more
- Spn27A (Serpin 27A): Spn27A<e02539> PMID:19951294
- Calr (Calreticulin): Calr<eth-as311> PMID:14508319
- nAChRalpha6 (nicotinic Acetylcholine Receptor alpha6): nAChRα6<G275E> (semidominant) PMID:27117524; nAChRα6<DAS2>; nAChRα6<DAS2> PMID:19944756; 5 more
- Uro (Urate oxidase): Uro<f04888> PMID:25387828
- tipE (temperature-induced paralytic E): tipE<1> PMID:10528405
- Mekk1 (Mekk1): Mekk1<Ur36> PMID:22388889
- Pka-R2 (Protein kinase, cAMP-dependent, regulatory subunit type 2): Pka-R2<EP2162> PMID:10781603
- Nos (Nitric oxide synthase): Nos<Δ15> PMID:22393355; Nos<MB04018> (dominant) PMID:24509902
- hexe (hexe): hexe<77> (dominant)
- Rst(2)DDT-EMS1 (Resistant to DDT on II EMS1): Rst(2)DDT-EMS1<EMS1> (dominant) PMID:11810226
- Akap200 (A kinase anchor protein 200): Akap200<NP6271> PMID:19951294
- AGAR-52 (Autosomal general anesthetic resistant 52): AGAR-52<1> (dominant) PMID:11166065
- dj-1beta (dj-1beta): dj-1β<a> PMID:16139214; dj-1β<b> PMID:16139214
- aay (astray): aay<S042314> (conditional) PMID:19951294
- Cyp6g1 (Cytochrome P450 6g1): Cyp6g1<DDT-R> PMID:11810226; Cyp6g1<DDT-R>; Cyp6g1<DDT-R> PMID:12351787; 5 more
- br (broad): br<hardy>
- Rst(2)DDT-WIS1 (Resistant to DDT on II Wisconsin 1): Rst(2)DDT-WIS1<Wisconsin> (dominant) PMID:12144699; Rst(2)DDT-WIS1<WIS1> PMID:11810226; Rst(2)DDT-WIS1<WIS1> PMID:12826097
- RhoGAP18B (Rho GTPase activating protein at 18B): RhoGAP18B<1> PMID:17018286; RhoGAP18B<1> PMID:23223291; RhoGAP18B<1> (adult stage, recessive) PMID:28607459; 9 more
- Aprt (Adenine phosphoribosyltransferase): Aprt<3> PMID:6407004; Aprt<5> PMID:6407004; Aprt<1> PMID:6407004; 2 more
- CG10527 (uncharacterized protein): CG10527<68> PMID:20833126; CG10527<187> PMID:20833126
- Chr2: Chr2<1> (maternal effect, semidominant) PMID:6803093
- mer-on-3 (merlin on 3): mer-on-3<14> (dominant); mer-on-3<pi9> (dominant); mer-on-3<que> (dominant)
- Gbs-70E (Glycogen binding subunit 70E): Gbs-70E<EP3518> PMID:19951294; Gbs-70E<BG02516> PMID:19951294
- Eth-AR310 (Eth-AR310): Eth-AR310<310> (dominant) PMID:10049161
- Atpalpha (Na pump alpha subunit): Atpα<hs.PS> (heat sensitive) PMID:11691629
- DopEcR (Dopamine/Ecdysteroid receptor): DopEcR<GAL4> (adult stage) PMID:27098705; DopEcR<c02142> (adult stage) PMID:27098705; DopEcR<c02142> (adult stage) PMID:28824387
- scb (scab): scb<NP7060> PMID:19951294
- Dronc (Death regulator Nedd2-like caspase): Dronc<51> (recessive, wandering third instar larval stage) PMID:15572131
- srn (stern): srn<p18> (dominant); srn<88> (dominant); srn<p21> (dominant)
- Tsf1 (Transferrin 1): Tsf1<m10> (adult stage) PMID:35781032
- Antp (Antennapedia): Antp<Aus> (dominant); Antp<p21> (dominant)
- Tcr (Third chromosome alpha methyl dopa-resistant): Tcr<40> (dominant) PMID:2515113; Tcr<45> (dominant) PMID:2515113
- Adh (Alcohol dehydrogenase): Adh<S> PMID:2128177; Adh<F> PMID:2128177; Adh<F> PMID:2126521
- EP1174: EP1174<EP1174> PMID:19481596
- w (white): w<1118> (male) PMID:11745669
- Pdk1 (Phosphoinositide-dependent kinase 1): Pdk1<EP3091> PMID:25387828; Pdk1<BG02759> (male limited) PMID:19481596; Pdk1<EP837> PMID:19481596
- Zip89B (Zinc/iron regulated transporter-related protein 89B): Zip89B<Δ> PMID:26545796
- RyR (Ryanodine receptor): RyR<Y4452X> (dominant) PMID:23254148; RyR<Δ25> (semidominant) PMID:23254148; RyR<k04913> (semidominant) PMID:23254148; 4 more
- Qajjem (Qajjem): Qajjem<211> (dominant) PMID:11166065
- Eth-AR206 (Eth-AR206): Eth-AR206<206> (dominant) PMID:10049161
- CR10102 (pseudo): CR10102<EY14313> PMID:19951294
- Doc3 (Dorsocross3): Doc3<DJ708> PMID:19481596
- AdoR (Adenosine receptor): AdoR<1> PMID:22353178
- efe (efendi): efe<89> (dominant)
- Catsup (Catecholamines up): Catsup<26> (adult stage, dominant) PMID:21985068
- bw (brown): bw<1> (male) PMID:11745669; bw<1> (dominant, male) PMID:11745669
- 5-HT2A (5-hydroxytryptamine (serotonin) receptor 2A): 5-HT2A<Gal4> (larval stage) PMID:23817146; 5-HT2A<PL00052> (larval stage) PMID:23817146
- nAChRbeta2 (nicotinic Acetylcholine Receptor beta2): nAChRβ2<EMS2> PMID:18405830; nAChRβ2<KO.dsRed+> PMID:35575460; nAChRβ2<EMS4> PMID:18405830; 1 more
- nAChRalpha4 (nicotinic Acetylcholine Receptor alpha4): nAChRα4<KO.dsRed+> PMID:35575460; nAChRα4<ΔBA> (larval stage) PMID:33548485
- Lrrk (Leucine-rich repeat kinase): Lrrk<unspecified> PMID:18701920
- dlg1 (discs large 1): dlg1<intol> (adult stage, recessive) PMID:23145041
- nAChRalpha3 (nicotinic Acetylcholine Receptor alpha3): nAChRα3<Δ1020> (larval stage) PMID:33548485
- Sirt1 (Sirtuin 1): Sirt1<NP1145> (conditional) PMID:19951294; Sirt1<2A-7-11> (conditional) PMID:19951294; Sirt1<2A-7-11> (adult stage) PMID:27170122
- Tspo (Translocator protein): Tspo<EY00814> PMID:24977274
- Syn (Synapsin): Syn<97> (adult stage) PMID:27170122; Syn<97> PMID:15255973
- AGAR-11 (Autosomal general anesthetic resistant 11): AGAR-11<1> (dominant) PMID:11166065
- Rst(2)DDT-EMS2 (Resistant to DDT on II EMS2): Rst(2)DDT-EMS2<EMS2> PMID:11810226
- Agpat2 (1-Acylglycerol-3-phosphate O-acyltransferase 2): Agpat2<EP1138> PMID:19951294
- Orco (Odorant receptor co-receptor): Orco<1> (conditional) PMID:19951294
- for (foraging): for<hs.T2> (heat sensitive) PMID:21625551; for<k04703> (dominant) PMID:22393355
- Rst(1)str (Resistant to streptomycin): Rst(1)str<r>
- AGAR-53 (Autosomal general anesthetic resistant 53): AGAR-53<1> (dominant) PMID:11166065
- Cat (Catalase): Cat<Act5C.PS> PMID:9858546
- Rst(3)amd (alpha methyl dopa-resistant on 3): Rst(3)amd<PR45> (dominant); Rst(3)amd<PR40> (dominant)
- nAChRbeta1 (nicotinic Acetylcholine Receptor beta1): nAChRβ1<R81T> (adult stage, semidominant) PMID:32510730
- sei (seizure): sei<HP21840> (adult stage) PMID:31393878
- Doa (Darkener of apricot): Doa<HD> (dominant) PMID:19135146; Doa<3B> (dominant) PMID:19135146
- r (rudimentary): r<Su(b)> PMID:7902526
- Jhe (Juvenile hormone esterase): Jhe<e01859> PMID:19951294
- CHKov1 (CHK domain ov1): CHKov1<Doc1420> PMID:16051794
- VAChT (Vesicular acetylcholine transporter): VAChT<Y49N> PMID:30204788
- Pfrx (6-phosphofructo-2-kinase): Pfrx<EP1150> PMID:19481596
- SiaT (Sialyltransferase): Siat<S23> PMID:20445073
- gce (germ cell-expressed bHLH-PAS): gce<2.5k> (larval stage) PMID:21968404
- Bacc (Bacchus): Bacc<F2> (dominant) PMID:23142736; Bacc<KG08597> (dominant) PMID:23142736; Bacc<537m> PMID:23142736
- Rst(2b)Cyr (Resistance 2b Cyromazine): Rst(2b)Cyr<1> (dominant, partially) PMID:10902349
- Met (Methoprene-tolerant): Met<K17> PMID:7579570; Met<K17> PMID:9501163; Met<27> (larval stage) PMID:21968404; 29 more
- mura (murashka): mura<2> PMID:18435628
- CG11699 (uncharacterized protein): CG11699<pogo108> PMID:25122208
- tank (tank): tank<4-12> (adult stage) PMID:23658154
- Rdl (Resistant to dieldrin): Rdl<MD-RR> (dominant) PMID:8095336; Rdl<CB2> (dominant); Rdl<MD-RR> (dominant) PMID:8389005; 12 more
- Rst(1b)Cyr (Resistance 1b Cyromazine): Rst(1b)Cyr<1> (dominant, partially) PMID:10902349
- Tpi (Triose phosphate isomerase): Tpi<sgk-1> PMID:23318931
- Syx5 (Syntaxin 5): Syx5<AR113> (dominant) PMID:21188142
- Eth-AR205 (Eth-AR205): Eth-AR205<205> (dominant) PMID:10049161
- kra (krasavietz): kra<krasavietz> PMID:18435628
- Shmt (Serine hydroxymethyl transferase): Shmt<NP6075> PMID:19951294
- nAChRalpha5 (nicotinic Acetylcholine Receptor alpha5): nAChRα5<KO.dsRed+> PMID:35575460
- Rst(3)FU (Resistant to fluorouracil): Rst(3)FU<1>
- Har63: Har63<1> (dominant) PMID:8618174
- Ace (Acetylcholine esterase): Ace<hs.PB> PMID:9393432; Ace<+mFa> PMID:1629220

Identifier: FBcv:0000439
Parent terms: is a phenotype
